# brachydactyly type A1

Organism: Xenopus tropicalis
Source: Alliance of Genome Resources disease annotations
Evidence codes: IEA electronic annotation

A brachydactyly characterized by rudimentary or fused middle phalanges of all the digits and shortened proximal phalanges of the thumbs and big toes.

Associated genes (2):
- gdf5 (growth differentiation factor 5): implicated via orthology, IEA based on GDF5 (Hsa)
- ihh (indian hedgehog): implicated via orthology, IEA based on IHH (Hsa), Ihh (Mmu)

Further genes annotated to more specific terms (1):
bmpr1b

Identifier: DOID:0110964
Synonyms: BDA1; Farabee-Type Brachydactyly; SHORT STATURE WITH NONSPECIFIC SKELETAL ABNORMALITIES 2; SNSK2
Parent terms: is a brachydactyly; is a autosomal dominant disease; is a Short stature with nonspecific skeletal abnormalities
Child terms with annotated genes: brachydactyly type A1C (1); brachydactyly type A1D (1)
